Organism: Mus musculus (genes given as human orthologs)
Source: Harmonizome dataset MPO Gene-Phenotype Associations
Set type: phenotype
Association: gene-phenotype associations from phenotyping studies of knockout mice
Measurement: association by various assays depending on phenotype

Genes (53):
LRP6, PBX1, CIMAP3, IFT172, SUFU, FOXJ1, PCSK6, PKD1L1, NPHP3, SMO, ALG5, HSP90B1, ZIC3, KIF3B, DAND5, DYNC2LI1, RPGRIP1L, WNT3A, ITGB1, HES7, NKX3-2, CC2D2A, IFT122, IFT57, GDF1,
DYNC2H1, SMAD5, MAP4K4, KIF3A, IFT88, ARL13B, C2CD3, CYP26A1, NODAL, TCTN1, CFC1, NOTO, KIAA0586, MBD4, DACT1, PITX2, STIL, CITED2, PKD2, RFX3, MGAT1, NOTCH1, MGRN1, DNAH11, LEFTY2,
HIRA, DISP1, ACVR2B

Set: abnormal left-right axis patterning
anomaly in the formation or development of the body or a specific organ of the body in relation to the left and right sides of the body or organ (Mammalian Phenotype Ontology, MP_0001706)
Link: http://www.informatics.jax.org/searches/Phat.cgi?id=MP:0001706
